# adult olfactory receptor neuron Or42b

Organism: Drosophila melanogaster
Source: Alliance of Genome Resources curated wild-type expression

Adult olfactory receptor neuron (ORN) that expresses Or42b (Benton et al., 2025). Its axon innervates antennal lobe glomerulus DM1, bilaterally (Benton et al., 2025). Its dendrite transduces signals from antennal basiconic sensillum ab1 and it responds to esters (Benton et al., 2025). It develops from an Nba precursor (Benton et al., 2025). There are approximately 30-40 of these cells on each side (Grabe et al., 2016; Benton et al., 2025).

Genes expressed here (1):
- Or42b (Odorant receptor 42b): (adult stage, RNA in situ) PMID:16139208; (adult stage, RNA in situ) PMID:19828808; 2 more

Identifier: FBbt:00067046
Synonyms: adult odorant receptor neuron Or42b; adult ORN (Or42b); adult ORN ab1A; adult ORN Or42b; odorant receptor neuron DM1; ORN_DM1
Parent terms: is a antennal olfactory receptor neuron of basiconic sensillum; is a bilateral antennal lobe receptor neuron
